Organism: Homo sapiens
Source: CellMarker 2.0
Tissue: Blood
Condition: normal

Marker genes (3):
- PECAM1 (platelet and endothelial cell adhesion molecule 1): reported as CD31; experiment (PMID 34802108)
- CD45RA: experiment (PMID 34802108)
- CCR7 (C-C motif chemokine receptor 7): experiment (PMID 34802108)

Cell type: Recent thymic T-cell emigrant, Blood
Papers: Immunological Evaluation of Patients Affected with Jacobsen Syndrome Reveals Profound Not Age-Related Lymphocyte Alterations. Journal of clinical immunology 2021 (PMID 34802108)
